Organism: Candida albicans SC5314
Source: Gene Ontology annotations
Aspect: cellular component
Evidence codes: IBA biological aspect of ancestor; IDA direct assay; ISS sequence or structural similarity

Genes annotated directly (8):
- VPS24 (ESCRT-III subunit protein): part of, ISS PMID:15371534; IBA
- BRO1 (Bro1p): part of, ISS PMID:15590834
- CTA1 (Cta1p): part of, IBA
- SNF7 (ESCRT-III subunit protein): part of, IDA PMID:20026677; ISS PMID:15371534; ISS PMID:15590834; IBA
- CAALFM_C405160CA (uncharacterized protein): part of, IBA
- VPS4 (AAA family ATPase): part of, ISS PMID:15590834
- VPS2 (ESCRT-III subunit protein): part of, ISS PMID:15371534; IBA
- CAALFM_C502830WA (uncharacterized protein): part of, IBA

GO term: ESCRT III complex
A complex with membrane scission activity that plays a major role in many processes where membranes are remodelled - including endosomal transport (vesicle budding), nuclear envelope organisation (membrane closure, mitotic bridge cleavage), and cytokinesis (abscission).
Identifier: GO:0000815
Parent terms: is a ESCRT complex; is a membrane protein complex; part of endosome membrane
